Phenotype: radiation induced reproductive cell death variant
Species: Caenorhabditis elegans
Database: WormBase phenotype annotations
Description: Animals exhibit variations in radiation induced non-apoptotic death of multipotential precursor cells or tissues (clonogens) compared to control. Elimination of clonogens results in normal tissue damage as well as solid-tumor eradication.
Identifier: WBPhenotype:0001851
Parent terms: is a non apoptotic cell death variant; is a induced cell death variant

Genes whose perturbation gives this phenotype (10):
- wee-1.1 (Membrane-associated tyrosine- and threonine-specific cdc2-inhibitory kinase wee-1.1): (allele) WBPaper00027700
- clk-2 (Telomere length regulation protein clk-2): (allele) WBPaper00027700
- mre-11 (Double-strand break repair protein mre-11): (allele) WBPaper00027700
- cdc-25.1 (M-phase inducer phosphatase cdc-25.1): (allele) WBPaper00027700
- cep-1 (Transcription factor cep-1): (allele) WBPaper00027700
- atm-1 (Serine/threonine-protein kinase ATM): (allele) WBPaper00027700
- msh-2 (DNA mismatch repair proteins mutS family domain-containing protein): (allele) WBPaper00027700
- cdc-25.3 (M-phase inducer phosphatase cdc-25.3): (allele) WBPaper00027700
- hus-1 (Checkpoint protein): (allele) WBPaper00027700
- mrt-2 (Cell cycle checkpoint protein RAD1 homolog mrt-2): (allele) WBPaper00027700
